Organism: Macaca mulatta
Source: Gene Ontology annotations
Aspect: biological process
Evidence codes: IEA electronic annotation

Genes annotated directly (1):
- AMPD3 (adenosine monophosphate deaminase 3): involved in, IEA

Further genes annotated to more specific terms (43):
AK1 AK3 TPI1 PKLR AK2 AK4 PGAM2 PGK1 A0A5F8A4Z4 ALDOB GPI ADPGK ENO2 ENO3 LOC696959 HK2 ENO1 ALDOA LOC704249 PGAM1 LOC710798 HK3 PFKP GAPDHS PGK2
PFKM ENO4 HKDC1 PFKFB2 GAPDH A0A1D5R147 HK1 pgi UCP2 NT5E BPGM LOC694593 ALDOC PARP6 LOC714548 PFKL GCK PKM

GO term: ADP metabolic process
The chemical reactions and pathways involving ADP, adenosine 5'-diphosphate.
Identifier: GO:0046031
Synonyms: ADP metabolism
Parent terms: is a purine ribonucleotide metabolic process; is a purine ribonucleoside diphosphate metabolic process
Child terms with annotated genes: ADP biosynthetic process (5); ADP catabolic process (39)
